Organism: Candida parapsilosis CDC317
Source: Gene Ontology annotations
Aspect: cellular component
Evidence codes: IEA electronic annotation

Genes annotated directly (1):
- HOF1 (formin-binding protein): located in, IEA

GO term: medial membrane band
A sterol-rich region of the plasma membrane which forms at the cell surface overlying the contractile ring and spreads into the invaginating plasma membrane surrounding the septum.
Identifier: GO:0032178
Parent terms: is a cellular anatomical structure; part of plasma membrane; part of cell division site
